DNMT3B (DNA methyltransferase 3 beta) (part 1 of 4)
Homo sapiens, GTRD 20.06

Method: at least one ChIP-seq meta-cluster of the factor in the promoter, -1000 to +100 bp from the transcription start site

Bound genes (9338):
SNORA21, POLD4, ZFPL1, ENSG00000259700, MRPL57P8, ARHGEF40, ENSG00000256377, ENSG00000261691, ENSG00000268361, ENSG00000236352, COX8C, DVL2, SNORA71A, NRBP1, RN7SKP127, PSMC2, AC097382.1, DDX49, AC131934.1, ENSG00000280744, MIR6802, DOLPP1, ENSG00000198454, PABPC4, NAA60,
NSMF, RNVU1-2A, DBH, AAR2, MIR1827, SHARPIN, ELOA3D, ZNF430, MIR6803, LOC105372705, CALCOCO2, LRIF1, CLCN7, CFAP100, IPO11, MPHOSPH10, MIR4530, TOGARAM1, TRIP11, MYG1, NOP35P1, RAE1, URB1, AC007878.1, HPS5,
BCKDK, KLRG1, ENSG00000280162, SHC1, TSLIG1, ARHGEF4, ABHD5, UQCR11, PRMT2, LINC01502, OSGEPL1, ENSG00000272525, DENND2B, AC113189.1, DOK4, ALAS1, MAPKAP1, SLC44A4, SREK1IP1, POLA2, GOLGA4, PRR14L, MRPL1, MRPL2, ATL2,
RNF14, TROAP-AS1, TPBG, MIR6775, FCHO2, NOB1, RAD51C, AMN, DHRS1, PIF1, NDFIP2, FAM234A, PIMREG, NRL, LRRC14, PLLP, AC018695.2, ENSG00000267314, CCDC17, AL353708.3, IL36R, GPX4, GPRIN2, CASP2, ENSG00000280033,
TLN1, TECPR1, USP49, FAM89A, ZKSCAN5, HCG9, SNAPC5, RECQL, FOXQ1, COX18, WDR73, TCFL5, HROB, IRS1, ENSG00000225511, SENP5, SYNCRIP, RNU6ATAC18P, RAPGEFL1, FRMD4A, MXD4, ENSG00000262633, CERK, MUC17, CFAP97D2,
PMPCA, SNORD34, GSTZ1, KRT5, NUSAP1, MORC2, VESTAR, CDC25C, AL050343.2, ERICH1, AC139530.3, RPL17, YARS2, FAM81A, PTPN20, SPON2, KIAA1586, CSNK1A1, ENSG00000236491, ZNF747, RPL13AP11, SLC71A1, AC015912.3, TSR1, SSTR5,
SLC25A21, HSPG2, PLXND1, ETNK2, CHMP3, RCOR2, IFT20, SMIM47, JUND, SPMIP9, ZNF687, ZNF250, DLGAP4, CENPP, SPATA20, AC090115.1, ENSG00000280303, CDHR5, PLEKHN1, POC5, LINC01818, SLC2A11, SUCLA2-AS1, FEN1, TMEM44,
SRA1, TMX2-CTNND1, CDCA5, BCKDHA, ENSG00000230227, LOC100887072, SZT2, LOC105370792, H2AC20, MIR6780A, GPR137, COL16A1, SRD5A1, SEC61B, KCP, SNORA10, ELN, SEC63, C9orf85, APOBEC3H, NEURL4, DPF3, ENSG00000250749, GNAO1, ENSG00000184012,
PKP3, ENSG00000159216, CCDC47, PDE4C, PSMG2, NAGK, RBFADN, AC005695.3, ANKRD42-DT, SNORD62B, TMEM273, RGPD3, DBR1, FAM229A, MRTFB, ENSG00000276949, ATF7IP, SPG11, CLK3, RRBP1, DDX11, CCKBR, FAM216A, ENSG00000255104, DUT,
ENSG00000203804, TBL2, ENSG00000229498, ENSG00000234016, SNHG8, ERAL1, DNAAF5, AC018766.1, ENSG00000241383, BACC1, ACIN1, HNRNPA0, GAMT, CPT1C, AP4M1, POLDIP3, KIF1B, ENSG00000282502, AL807752.5, GEMIN5, TMEM91, LOC124904546, RNU6-32P, MMUT, GPR78,
CDC25B, ENSG00000264714, COPB2-DT, YAE1, ENSG00000254363, SF3A1, AP000944.1, CTSH, ABCE1, HMGCR, AC145285.3, AF129408.1, ENSG00000280239, TOMM5, AC009704.2, KIF9, C11orf98, MLXIP, PKD1P4, IL6ST, ENSG00000235695, CZIB-DT, SLC1A5, REV1, WFDC11,
SELENOO, LYNX1, ENSG00000260274, LOC101927605, NAT14, PNPLA6, AC109309.1, ETFDH, PELP1, RNU5D-1, RTL10, RPL36P7, ENSG00000279878, DDX19A, RBPMS, SNORA52, BEND3, EPHB3, APOLTP, MIR4655, UPB1, CSNK2A2, ENSG00000271490, C9orf163, ADAMTS13,
ENSG00000277103, MAT1A, PRXL2B, ENSG00000231588, DBNL, CFLAR-AS1, TRAPPC6B, MEN1, ENSG00000242759, QRFP, SPATA22, LINC01194, ENSG00000244676, C1orf174, AC100835.1, B4GALT2, RIPK2, RPL4, SLC38A4-AS1, AP000769.2, TECR, ENSG00000275381, SSH1, ENSG00000261717, RGS12,
PPRC1, MIR8077, UBQLN1-AS1, NARF-AS2, USP5, ZNF585B, YEATS2, GIPC2, CCDC154, CSNK1E, SNHG12, SNAI1, NME1-NME2, DNAJC7, ZNF83, PAXBP1, HSPA1L, AC011747.2, SLC6A12, ENSG00000235748, NTMT1, PFKFB4, PPP1R14B-AS1, AC016257.1, TMEM214,
PRDM15, NEMF, ENSG00000272734, DCPH1, MT-TY, ENSG00000257155, ADCY7, FAM32A, LRRK1, SEH1L, ENSG00000115239, CA2, STAG1, NT5C1B, ADAMTSL4, DMRTB1, ZNF426-DT, ZFYVE19, BRD3, PANK1, AC008592.2, EIF4A1, AC002550.1, ANKRD6, SHCBP1L,
SRSF11, WDR48, ARNT2, MIR140, INTS9, MOB1A, AC022146.2, CHRNE, WDR13, CAPN5, AC010551.1, ADAM15, LANCL2, GNL2, TULP3, TOR2A, GARRE1, PRR12, SLC25A5-AS1, DNAJC9-AS1, ADAM32, EML5, NSRP1, KPNA6, ARHGAP5,
IKZF4, MAPKBP1, NXN, INS, OVCA2, RASSF5, UNKL, SMAP1, PBLD, PPP4R3B-DT, AC022201.2, HAP1, DRC4, ECH1, TOB1-AS1, CNPPD1, ENSG00000249673, LINC01264, KRT8, CALML4, TBC1D3H, ALG2, MIR4648, PRR5, BZW2,
ENSG00000176007, STRIP1, PHRF1, CHST11, SIN3B, SORL1, FGFR3, EXT1, BABAM1, ENSG00000247049, BRD9, GPS2, KRT18, TNFRSF10A, CCDC12, NPRL2, TDG, PPOX, NUMA1, RNU6-937P, TAF13, QARS1, WARS2, PIDD1, PUM1,
RTCA, MRPL27, LINC00471, GRIA2, MCOLN1, TJAP1, GRAMD4, HNRNPUL2, LRATD2, FAM193B, EXOSC6, DIDO1, TBC1D2B, GUSB, AC092746.1, ENSG00000235786, ELAC1, AL121894.2, ENSG00000265126, FBXO34, DOK3, CARD11, JAG1, NDUFS2, ENSG00000279243,
FIS1, HPN, PSMB6, MIR657, STPG1, SLC25A22, LOC105373346, VASN, PHF1, LTAP1, ENSG00000279121, PNPLA7, MUC12, MIR33B, SAYSD1, TERT, PLOD1, SERPINE1, RN7SL192P, GPR108, AL365436.2, MT-TA, EIF2B2, ENSG00000234592, ENSG00000167774,
DUSP3, MIR5587, TMUB2, ENSG00000228350, VASP, LOC124904072, SDK1, RFC5, SPIRE2, KHNYN, DNM2, SYS1, DNAJC25, MIR1910, MT-TQ, SPMIP1, ENSG00000225238, PPP1R8, AC027575.2, ATPAF2, KMT2B, AGBL2, STX8, SNX25, LUZP1,
ADPGK, LRRC59, AL109811.1, MIR2467, ENSG00000259910, ENSG00000279803, ENSG00000277599, KHDC4, ACE, MARS1, TNFRSF10B, SP3, ENSG00000131885, CHIC2, CLPTM1, RAP1GAP2, MAN2B1, TSSC2, ANKMY2, CLIP1, AC078852.1, RNVU1-28, ALKBH2, ZDHHC7, AC026471.5,
DHCR7, SRPK1, PLCG1, TMEM138, ENDOG, ESPN, RER1, FMNL1, ENSG00000232675, SNORA62, TMED2, ENSG00000236278, CKMT2-AS1, AC025442.1, ZNF462, VPS4A, ENSG00000272677, ZNF566-AS1, WWC1, NIPA1, ZCCHC10, TSPAN10, MIR6504, NCBP3, RBKS,
BGLAP, PKD1P6, MIR6746, ENSG00000225521, AC006058.1, COL27A1, ENSG00000267228, PPDPF, NUBP1, ENSG00000178636, ENSG00000272721, DAPP1, NANP, LOC100289230, TRAPPC9, DOK7, AL049775.2, MEX3C, RN7SL176P, EPS15L1, CCDC43, RBM6, AIP, ENSG00000255663, AGTRAP,
PCNX2, ILF3, ZNF649-AS1, MIR148A, ZNF593, CEP72, TEX38, BTBD2, HSPA5-DT, SERPINB2, SMC1A, ENSG00000269469, MIR6740, CATSPER2, NAGLU, WBP11, AC025465.1, MYH14, LRRC47, ANGPTL6, ALDH18A1, AXIN2, PXN-AS1, PPIP5K2, ENSG00000159239,
ZNF165, PPP1R13B, FNDC3A, THBD, TMEM116, BAG5, BUD13, RGMA, ENSG00000268279, GADD45G, RAPGEF1, ENSG00000249790, ALS2CL, DPH7, C2CD2, ZNF761, LDB3, HTD2, CITED2, ENSG00000236779, MAP3K12, ITGB1BP1, BX890604.1, ADAMTS7, ENSG00000279382,
OSGIN1, YOD1, YKT6, AOC2, SULF1, DDX60L, UBP1, LATS1, TRPV2, PCCB, AC093732.1, FAHD1, BRK1, SRCIN1, FRG1HP, CTIF, LMCD1, GRHL2, MIR3188, TIAM2, ENSG00000230165, ENSG00000258101, MAFF, PCDH15, ENSG00000251184,
FAIM, TRIM3, CDH3, RFC3, TMEM150A, ENSG00000250299, HES2, POLR1A, AP3B2, ATP6V1G2, ENSG00000280575, ENSG00000281039, AKR1A1, CABIN1, MIEF1, SPECC1, TNK2, ZSCAN21, ENSG00000256028, ENSG00000265136, RNU11, WDR86, A4GNT, PCK2, NT5DC2,
NDUFA12, BX284668.6, CELSR3, CAPNS1, SLC25A47, ENSG00000254670, MAP4K2, GRAMD1A, CROCC, POLRMT, ENSG00000273432, ENTPD6, EEF1A1, MIR6798, ENSG00000166848, STARD3, SH3GL1P1, MACF1, AL359182.1, ENSG00000225914, CROCCP2, LIPE, GADD45GIP1, CHKB-CPT1B, AL355483.1,
FAM133B, CIAO3, ATIC, CFDP1, ZNF337-AS1, MTMR3, SCAI, ENSG00000267426, VAT1, NUDT5, COMMD1, COL1A1, SNORA5B, GPATCH3, HOXC13, RBCK1, NEIL1, UBB, UTP18, MIR4525, UBL7, FAM193A, TMEM120A, HTR5A, KDM4B,
TOP1MT, GON4L, FALEC, MEGF10, GRIPAP1, GTF3C4, ENSG00000266718, NOL6, PHLDA2, ENSG00000235513, HSPE1-MOB4, ENSG00000140650, ALDH1A3, SLC27A5, PACSIN2, USE1, SLC46A1, TMEM87A, ATP1A1, MTRR, COX14, CBLL1, FUBP3, AC040174.1, MIR378D2HG,
PCSK6, TBP, ENSG00000124224, EPCIP-AS1, ENSG00000266994, ZSCAN25, CC2D1B, ENSG00000268173, MIR877, LINC02366, KNTC1, SUPT6H, ENSG00000279933, IRF6, YJU2B, L1CAM, TRIP10, AC016738.1, ENSG00000281359, MAPK1, AC087164.1, APBB2, BMP1, CXXC1, ENSG00000280231,
NPIPA6, TRIP13, CCDC136, ENSG00000255992, MAPKAPK5-AS1, SMARCC1, PDS5A, AL031600.3, SF1, AGAP3, NFKBIZ, SRRM2-AS1, HIGD1A, KATNB1, ST20, PARP9, TRIM5, DTD1, RAD50, TEAD3, AC254562.2, FNBP4, MAPK1IP1L, ENSG00000264813, MRPL3,
OBI1, ENSG00000279744, CUEDC1, ENSG00000268784, ENSG00000262831, ENSG00000125695, ENSG00000181135, DIAPH1-AS1, HNF1A, AL589739.1, PTCD1, RPL41, CYB5R1, DSP-AS1, SECISBP2, LIN7B, AC013394.1, FHOD1, ENSG00000267751, ENSG00000239792, EPS8L3, ENSG00000255234, DEF8, NLRP2, VEGFB,
PPP6R1, EFTUD2, CBS, SPO11, ENSG00000235790, ENSG00000247844, ENSG00000259375, RNF217, DDIAS, ZNF331, NIT1, MIR199A1, HDLBP, PCNT, FAM86B1, RAD17, CYP4A27P, SZT2-AS1, HEATR5A-DT, ENSG00000270409, VIPR2, RAG1, NDUFB1, AL390719.2, GFER,
MED29, AL356488.2, SLC17A9, ZNF8, AC097724.1, FLOT2, DRAP1, VWC2L, UNC5A, PODXL, THBS2, TNXB, HSD17B12, CLDN15, PTPN6, NUP155, DPYSL2, PIGW, AC010761.4, REV3L, RAD23B, ARL16, FXYD5, TRIM21, LMAN2L,
EIF4EBP3, TMEM186, ARL6IP6, AC087893.2, TMSB10, SH3BP2, COPE, FRG1, RNF227, MRM3P1, ZNF324, LRAT, AL390726.3, CLEC2D, SETX, RNU1-153P, RNU7-1, GRPEL1, RYR1, KLHL11, CMTR2, NECTIN4, GRN, MRPS21P7, MIR6729,
CIROZ, PCDH1, FGF11, SHOC2, ENSG00000257878, SNORA73B, H3C10, CALD1, CYP20A1, RPL28, AZIN1, KBTBD8, NBR1, RBM17, PKIG, SLC11A2, NCAPH2, ANKRD23, AZIN2, PIGO-AS1, C19orf12, AC074389.3, ENSG00000267436, DDX19B, LRRFIP1,
ZNF271P, ENSG00000259370, STIP1, RN7SL824P, LY6E, CPLX1, ATAT1, KLLN, ETF1, SCLY, PRR11, ILF2, AC010525.1, EXOC7, EDC4, VPS37C, AC007326.2, FBXO10, CMTM2, NDFIP1, SRCAP, AL021707.5, SH2D3A, TNFAIP2, PRKACG,
TAF8, SNORA48, GCDH, SLC38A2, PSEN2, MSH4, MAGOH, AC034102.6, ENSG00000230005, PARK7, LOC122526780, AL020996.1, SSBP3, Z92544.2, VPS26B, MFF, ATP6V0D1, BOLA2P2, AL022311.1, ENSG00000227713, AC011498.6, PGBD4, SLC38A1, ENSG00000196741, PBX1,
RTEL1-TNFRSF6B, MIRLET7I, NEDD8, ENSG00000237017, ENSG00000196295, MIR6799, ENSG00000254554, GSR, DDIT4, AL354836.1, AAMP, CEROX1, LOC100652758, TRMT1, SBF1, WARS1, SNORD12C, ENSG00000277460, SNRPC, RNVU1-6, ARHGAP17, SEMA6A-AS1, ENSG00000213409, TYK2, LAMTOR5-AS1,
ENSG00000199815, ITGB8, THOC5, GOLGA5, SUSD3, SEM1, GPR162, AL592078.1, ZNF653, KLHDC10, ZDHHC4, B9D2, BTF3L4, ANKRD1, NCAPD2, VMAC, CYP2S1, CSNK1D, ENSG00000259195, TMEM170A, MAP3K11, ANGPTL7, DPY19L2P3, ZNF460, ZNF195,
ENSG00000227492, PDHB, BCAM, ZNF253, HS3ST1, ENSG00000262777, MRPS28, ENSG00000252408, ENSG00000198788, ENSG00000257935, ENSG00000272888, SLC25A26, RPL18A, SLC7A5-AS1, ENSG00000237580, CHKA, ADARB2, AC073610.2, NPRL3, ENSG00000259707, ZFAT, AMOTL2, ZC3H6, MTLN, RHPN2,
SFTPB, ENSG00000111671, MRPL52, EIF3J-DT, RPL7A, SELENOP, SLC39A10, CNTNAP1, LINC01605, TH, ENSG00000230185, SASS6, HSPH1, PKNOX1, CTSF, ENSG00000279265, INO80D, TCAIM, MCU, TAOK1, CHD1L, ENSG00000262583, VPS50, FANCG, ENSG00000241607,
AC025857.2, TMEM62, THUMPD3, ENSG00000271741, RNF166, ENO1-AS1, MSANTD1, ERGIC1, GTF3C5, SPATA1, NUP98, CAST, GID4, EBAG9, CACNA1D, LINC02524, TRA2A, ENSG00000268869, AFMID, SAFB, LENG8, IP6K2, NHERF2, FDXR, ENSG00000267699,
CPD, ENSG00000267740, PLPPR3, HNRNPU, ENSG00000169093, AC139530.1, PRDX1, SUV39H1, MIR1266, ECEL1, DMWD, RPS28, ATG16L2, ENSG00000228274, CSRNP1, CLSTN3, MAGED2, MCTS1, ENSG00000242001, RNA5SP298, ZNF674, AC011676.1, GRAMD1C, B3GALT9, RPS27L,
TIAF1, AC092944.1, MSL3P1, MAP7D1, GPATCH4, TBC1D9, PCNX4-DT, YJEFN3, ENSG00000260340, AC117498.1, NOTCH2P1, AC092265.1, LMNTD1, PAEPP1, SLC36A4, GTF2IRD1P1, OAT, ENSG00000273151, HELQ, PAQR6, STK17B, GPRC5B, DNAJC27, SMARCE1, CCDC74B,
ENSG00000239985, MED1, ENSG00000260005, ENSG00000259371, AKR1B1, ERCC6L2-AS1, DENND4B, AC112503.1, ZNF561, SMARCB1, UBTF, MAZ, CASKIN1, SART1, AP001208.1, NCLN, SEMA4A, NKAIN1, B9D1, ENSG00000268364, SLC12A4, ESYT1, CHD1, ATXN10, SKP1,
FBXO22, PRR23A, FAM91A1, TNFRSF10D, NRSN2, POLR1C, MKLN1, ZNF787, ZNF398, DNAJB1, AP006545.1, ENSG00000245910, KDM3B, MIR6786, SCAMP5, RPS8, ENSG00000233695, MIR375, MAGOHB, ENSG00000253603, AC135178.2, PIN1, SPDEF, CYBA, TRABD,
ENSG00000271040, PDP1, ENSG00000232491, CLEC18B, PRKN, TADA2A, TMEM183A, AL049780.2, RUBCN, USP4, METTL9, PLEKHG5, EFNA1, ENSG00000261029, KRTAP5-14P, NUAK1, ENSG00000158169, EWSR1, LINC03064, KLHL18, SUCLA2, AL357558.1, RGS2, AC115618.1, THUMPD1,
RBM48, PSENEN, DCAKD, VPS52, FBXW7, AC002563.1, IKZF3, Z82214.1, ENSG00000230061, H4C4, COX10, DDX3X, CEMIP2, SHISAL1, PGAP3, MCF2L2, CREBBP, NPPB, TPM2, ENSG00000264943, PPP6R3, AC138028.5, MYL6, ZNF736, CCN1,
FTHL17, ENSG00000267519, DCTN2, AL645608.5, AL611929.1, PNPT1, AP2A2, BUD13-DT, LINC02307, GGT5, ANKRD40, SRRM2, UGGT1, LSM7, ZNF33B, TRIM11, ENSG00000244167, UBR2, ENSG00000269737, LINC02907, NCBP1, AC009119.2, ZNF484, GLCE, Z82249.1,
ITIH5, GTF2H1, MIR338, GRIN1, GUCD1, FBXO24, SDR39U1, ENSG00000261431, HDGFL2, LOC102724023, CPEB2-DT, C19orf53, NAA25, ERCC2, MIR1302-5, AC020978.4, LMNA, RPL23AP79, CYCS, CIT, MED17, CDC23, LINC01029, ENSG00000273734, ATF3,
TRIML2, CDC16, NEK6, USP3, ENSG00000225446, RHOT2, TMTC4, CD99, PRR13, PRORSD1P, ARRB2, GTSE1, WDR43, DCLRE1B, CLASP1, SS18L1, SLC5A6, SOWAHC, DNAJB2, LAT, DALRD3, LRRC41, SPATA13, NUF2, GATAD2A,
STON2, ENSG00000263107, MIR5191, AF213884.3, NBEAL2, FAM86C1P, ENSG00000275130, SCUBE1-AS2, VPS13A-AS1, ENSG00000233396, MBTPS1, COMMD6, LOC101927609, HLA-E, TCF25, BAD, AC131009.3, BPGM, PRKRIP1, ENSG00000266236, RPF1, AC093904.1, PTK7, NPTN-IT1, MT-ND5,
PSAP, AC004584.1, AL590438.1, SVOP, MIR6885, PPP2R1A, USP20, CAMKV, SUDS3, ESCO1, ENSG00000270839, MC1R, NCAM1, ERRFI1, TUBE1, BAZ2A, AP001198.2, SIRT1, LMF1, WHAMM, NCOA7, NT5DC1, PDCD6, ENSG00000256966, MIEF2,
VPS51, ZNF570, UPF3B, PPIB, TOP3B, PACS2, ITGB2, JSRP1, ENSG00000270316, LINS1, WDR24, GAPDH, SELENOS, ROM1, UBE3A, SNORD116-16, SFXN5, WDR47, HEATR1, SNORA68, CFAP46, MLST8, UNC93B1, G3BP1, MAP3K3,
ENSG00000266302, LINC02828, AC135782.2, AC087741.1, PSMD7, MIR6823, GMPR2, AL135905.1, DDX1, IQGAP2, TOM1L2, SLC7A1, KMT2D, CROCCP3, RASA1, RHOA, MIR320A, GTF2IP12, PCNX4, PCGF3-AS2, CCDC197, PNPLA3, NAV2, NFRKB, ATF6B,
BCAN, RCC2, IGF2BP3, FBXL16, LINC01091, TMED4, QPRT, CCNC, H2BW2, RPF2, MT1E, SSR4, TSNAX-DISC1, RNU6-541P, SLC25A10, THBS3, ENSG00000280367, ZNF544, DHX40, ENSG00000278952, NDUFS3, MRPS35, TMEM200C, KICS2, UFC1,
METTL25, AC005332.1, FOS, TBC1D9B, C1orf35, ALG1, ZNFX1, UGT2A3, ARL2, ENTPD8, CHFR, NANS, SRRT, IL17RC, MICAL1, FILIP1L, LRPPRC, GOLGA6A, AC016735.1, NUCB1, PDZD8, RNU6-237P, ARHGEF10, TRMT10C, MIR4292,
SLC25A45, TEAD4, SLC9D1, KIF25, HNRNPA2B1, AL360270.3, PRSS8, MIR3918, ARL4D, CAPN9-AS1, ENSG00000280355, DUSP10, LOC105375115, AC022916.1, KLHL21, DNAJC16, SHPK, AC006547.2, NDRG4, CHST12, ENO2, AC018557.2, PMS2P3, SNORA5C, NAE1,
ACVR1B, TAF12, CIMAP1D, SERP1, ADGRB2, CWC25, UBAC2-AS1, RPS4XP8, ZNF79, CTPS1, UGT1A6, MIR4999, ENSG00000228572, RHBDD3, LMBR1, ITPRID2, ZNF613, IER5L, LONP2, AMT, MBD6, KRT18P15, TFE3, HMGA1, FN1,
ABTB1, ST7L, LY6G5B, SLC27A2, DPYSL3, MIIP, ENSG00000254027, CTDSP2, RPL6, METTL4, ENSG00000261884, AC016586.1, CHD7, AC100830.3, KRT18P55, DXO, ZNF773, ZSWIM9, AC018752.1, NOL4L-DT, ZFYVE28, GJD4-AS1, DUSP22, STRA6, RBAK,
HECTD1, ELOA-AS1, RRM2, DCAF16, PSMA4, IFT56, LINC00706, STK10, LNPK, MIRLET7E, KATNIP, RNU6-1111P, PPP1R2, HARBI1, CENPU, RAB27A, SKA3, ENSG00000267001, SLC25A4, ZNF512, MPHOSPH10P1, SLC12A8, WASH3P, PDCD2L, GPR176,
AC010976.1, ARSD, PTPRS, ENSG00000228829, RRP36, AC019103.1, MFNG, AC007292.2, SEMA3F, PPP3R1, RELB, SIPA1L3, ENTPD4, CKLF, ENSG00000279473, DCTN5, ACCS, UFD1, LRP3, ATP6V1H, FOXM1, FOSL1, SLC71A2, WTAP, ATG12,
MRM3, PVR, RN7SL521P, ENSG00000256209, MIR3120, TPST2, ZNF407, TMX2, PRDM10-DT, ZFP37, IDNK, RAMAC, C1QBP, NSUN5, CLDN6, TRIB1, ZNF768, CRCP, ENSG00000280394, FLRT3, SCARNA11, AEBP2, ENSG00000250329, ZBTB46, RBBP8,
C8orf76, BRI3, EHMT2, AIG1, MMP11, CLK2, MRPS18B, RN7SKP92, ENSG00000213228, NET1, LCN9, KLHL25, PMF1, GCGR, AC022400.2, LTO1, ADSL, ENSG00000267278, WASL-DT, ENSG00000223878, DNAJA1, ERCC5, MCRS1, SH2D5, IST1,
ENSG00000231980, CLCN3, MIR4310, EPPK1, GLUD1, LOC101929270, RNF13, SFXN4, RITA1, ENSG00000271853, POLM, KCNK6, VMP1, USP22, HNRNPR, PTP4A2, SNORD33, RPS21P1, MTFR1L, QRICH1, H2AC16, DDX55, MIR1237, XRCC3, AC011510.1,
RNA5SP283, MAD1L1, EPB41L5, HPS1, NUP85, FLT4, SDC3, AC007193.1, ENSG00000142539, ENSG00000279859, ENSG00000275294, NUP205, AL583722.1, TTPAL, MYLIP, MFSD11, MIR455, U62317.1, AGBL5-AS1, MIR4294, PRM2, RASGEF1C, ATP1A3, DGUOK, METTL1,
GMIP, MIR7150, HERPUD2, ADGRG5, AC008870.1, ENSG00000250105, TRAF6, SDHD, RSKR, SNORD55, MT-TN, ENSG00000200084, FGA, USP13, AL355472.2, CEP95, SMAGP, H2AC21, HOXD11, GAREM1, ALDH3B1, AC103952.1, LOC105378305, CARD14, LINC00536,
SOD1, ZNF451, MIR517A, RIBC1, GART, AC126696.1, RFESD, NRAV, EPN1, CCNT1, TBC1D22A, RASSF10, AUTS2, RAD54L2, AC092757.2, MARCHF7, RNVU1-1, ACTN4, DCAF17, MAPK3, ATP6V1F, CLUH, C1D, MIR6754, MIR1271,
ANKRD11, PORCN-DT, ENSG00000273142, ZGPAT, CYB5R5, RNU5B-1, GFOD3P, ENSG00000264187, MANBAL, LTBP3, RPS10, AL731577.2, SNORA13, H6PD, LOC105370532, SNORD13, IFT140, PROB1, SNORD38B, ANXA2, PACS1, PRDM11, CTSA, SEPTIN9, MAP2K1,
BTK, HDAC9, MIR191, ENSG00000223528, SLC25A32, AC090607.4, MT-CO1, HIST1H3C, FBXO30, ZNF160, ENSG00000263345, MIR6892, PLXNA1, SLC35H1, AMOTL1, ULBP3, AL031593.1, AC020558.2, ANAPC15, MRPS31, NUP214, AC015712.1, FAAP20, ENSG00000271855, SLC38A10,
LRP1-AS, CEP83-DT, ENSG00000093100, ENSG00000225345, MIR6895, PSMD6, CHN1, PRSS27, C4orf36, MIR1229, AC147651.3, PCBP1, MIR3913-1, AP1M2, TNFSF9, EMC6, SETD9, ENSG00000279841, BX072579.2, ASB7, TMEM240, RPS3A, ENSG00000272772, MAGED1, OPLAH,
MPZL2, ENSG00000268049, PDXDC2P, TRIM14, PIGT, KAT5, SUPT4H1, LSM5, CCDC25, SEC31A, C19orf25, TNRC6C, AC008736.2, AL023803.3, CLPTM1L, CLSTN1, ABCB8, TRIM52, PROSER3, AC125494.1, MRPS10, FAUP4, RPS18, PSME3, ZNG1E,
SPAG4, ENSG00000255639, KCNAB2, ZNF646, AC105935.1, MIR6766, FOXRED1, NEU1, DHRS11, TEN1-CDK3, ENSG00000225806, FXYD2, POLR2C, AC112220.2, ST6GAL1, NACA, ACTR2, ENSG00000277496, DAPK3, ENSG00000273720, SNORD116-6, ITGAV, MIR4685, PTCD3, AC245052.1,
AC027601.3, AFF1, WNK1, HPN-AS1, ENSG00000226944, RN7SL838P, HSD17B11, PARP3, PDCD6IP, LAMP1, IRS2, C14orf93, OGG1, AL122035.1, RNU6-169P, ADARB2-AS1, CSNK1G2-AS1, ENSG00000279035, NASP, MIR1226, LOC124904974, MLLT6, ID2, AC009088.2, SLC9A5,
DHX58, PWWP3A, EHD1, AC090907.1, GEMIN6, MRPS7, MIR6797, ENSG00000255627, DYNLRB2, ENSG00000225259, NOC2LP1, MVP, ABCB9, LRWD1, CLTCL1, SLC4A2, SLC16A14, ENSG00000279480, APBA3, MTERF4, RGMB, NRXN1, YIPF3, NOTCH3, SLC6A19,
ENSG00000282501, PPIF, MIR625, SIL1, NSFL1C, ZNF789, RNU1-47P, TMPRSS9, LHFPL5, SLC39A14, PYCR2, SAMM50, PTCD2, NPR1, LINC02980, SNORA50A, CAPN12, ENSG00000226356, RPS17, FCSK, JMY, MIA3, NOC2L, UGCG, DMKN,
JPT1, EPHB4, ENSG00000243347, DKFZP434A062, MIR6777, NBN, AC137630.2, VASH2, LINC00114, ENSG00000245322, SNRNP48, GLRA1, GFI1B, FBXO4, FGD3, RNU6-8, DERL3, GADD45B, PLAG1, ALPL, PLA2G4B, AGO2, USP43, ENSG00000272192, TP53I3,
TTI1, RNASEH1-DT, SNHG3, RN7SL2, PRPSAP2, ISCU, MIR3176, SMO, KIFC1, ENSG00000183929, TM2D1, PIEZO1-AS1, LINC00662, ENSG00000215464, PI4KAP1, PHACTR2, DECR2, GSDMD, SCNN1A, PCSK4, PDLIM1, INO80E, TYRO3, MRTFA, RNU6-2,
GPR146, PRORP, MFN2, GYS1, BRME1, ENSG00000241539, LRRC8D, COX15, CCDC137, AC005253.1, ARHGAP35, AP4B1, TAF15, TAF2, H2BC11, CDH1, LRP8, TASOR, ORC3, ZNF123P, NUP58, ING4, ROBO3, CETN3-AS1, APOBEC3C,
GPR137C, BCR, FSCN1, OR7E156P, PPP1R14A, EARS2, DTD2, ENSG00000283189, CCDC125, RNA5SP74, OXA1L-DT, PANK4, CCDC188, APAF1, GUCA1A, MAGEC3, ENSG00000182912, C6orf132, LRRC8C, ENSG00000259132, PSMG3-AS1, AC104964.2, C16orf89, CCNA2, GOLGA2P5,
PLP1, SEPTIN7P1, ZKSCAN4, PLD2, DDX6, CDK2AP2, MIR3680-1, TMEM18-DT, ENSG00000249780, MRPS31P5, FASTKD4, ITPR2, ARHGAP1, PPIL2, ENSG00000239408, TRPM2, RPS15P6, HOOK2, SRP54, AC034102.7, EIF3L, CMIP, CTU2, SCARNA5, TRIO,
P2RX6, MICU2, RN7SL850P, LOC107984643, ARPC4-TTLL3, XYLT2, MBOAT7, SLC37A4, RRAGA, HUS1, SNORA80E, DNAJC2, ENSG00000267287, ENSG00000270993, MRPL38, DPY30, ENSG00000248275, TRAF7, AL031587.3, LOC124904631, FBXL18, XBP1, FHIP1A, RPL26L1, GADD45A,
MROH7, WIPI2, ESYT3, UBE2D4, ANKRD11-AS2, ENSG00000239486, GRAMD2A, TERB1, SLC35F5, SCN8A, AC005726.2, SPG21, SLC25A28, HSDL2, ENSG00000238268, RRM1, ARHGDIB, DLK1, RNA5SP378, HNRNPUL1, POLR2J3-UPK3BL2, AQR, NELFA, AC084125.4, DRC9,
BRIP1, TBCK, MIR6747, SLC12A7, TMBIM4, GOLGA3, SLC35A3, ZNF598, NDEL1, BX539320.1, ENSG00000260007, DSG2, BARHL1, STAT4-AS1, KIAA0513, ENSG00000262526, RASA2, KIF11, HACL2, METTL3, HIF3A, AL158152.2, AP001107.6, RALY, DONSON,
CRYZL1, ENSG00000279812, TMEM97, ITGA9, UBE2Q1, ENSG00000258620, ADAMTS7P1, DRC10, ENSG00000274342, MIR4754, SLC20A2, SLC29A3, RNU5F-1, SCAF4, TMEM109, ENSG00000279637, IL37, RHBDD2, ENSG00000283396, CLTA, MIR6859-4, GGA3, LITAF, RALGAPA1, ENSG00000227543,
LINC00487, ENSG00000225063, VWA7, AC006116.10, ZNF649, CHID1, TCP10L3, SON, SCARNA22, MBTPS2, RECQL4, GRM2, AL136301.1, CKLF-CMTM1, NUDC, BTG2, U62317.2, RAVER1, DGCR2, CORO1A, SGSM2, ENSG00000260537, AL591895.1, CFAP65-AS1, ENSG00000183308,
TRIOBP, PPP1R26, PMS1, EPC1-AS1, AP001469.3, LOC100507250, KCNT1, B4GALT3, SNHG5, PTK6, MRPL39, AC137932.3, GNB2, KRT16, CRAMP1, RNF32-DT, AC008878.4, AC129510.1, BLTP2, RPL29, RNF44, COASY, HLA-DMA, TRABD2B, MEST,
PDE4A, COL6A4P1, DNMT3A, TKT, CDKAL1, ENSG00000232487, RANBP2, USP53, CNPY4, INPPL1, CUX1, RSU1, TEX53, C5orf24, RBX1, ATG4D, ZNF326, MIR6769B, YIF1A, FARSA, LAMC2, RPS9, AC007950.2, SHANK1, MDH1,
HSPA9, MSL2, GTF2IRD1, CLN3, TCF7, MAGOH-DT, CPEB4, FTH1P29, GEMIN4, MST1, LINC00163, TNRC18, AC093732.2, ENSG00000262728, RBM27-POU4F3, ENSG00000225126, TSPYL2, RPL37P18, KDM5B, ENSG00000230769, MED15, MLPH, ZSCAN12, COQ10B, ENSG00000205579,
CMTM4, AL138966.2, SERF2, AC136628.4, GSPT1, MIR4747, SINHCAF, AC011498.3, LIN37, LMAN2, H1-4, SOCS7, MIR6730, SERBP1, MIR656, AC004803.1, SLC35E2B, INTS3, RPL21P29, MAFB, ENSG00000156273, ZFHX2, RBBP5, RELA, SYN3
